Set: S100/CaBP-9k-type, calcium binding, subdomain
Species: Homo sapiens
Database: Harmonizome dataset InterPro Predicted Protein Domain Annotations
Link: https://www.ebi.ac.uk/interpro/entry/IPR013787
Set type: protein domain
Association: protein-protein domain associations by sequence similarity to domain signatures
Measurement: association by computational motif search

Genes (26):
CRNN, FLG, FLG2, HRNR, RPTN, S100A1, S100A10, S100A11, S100A12, S100A13, S100A14, S100A2, S100A3, S100A4, S100A5, S100A6, S100A7, S100A7A, S100A8, S100A9, S100B, S100G, S100P, S100Z, TCHH,
TCHHL1
